# Floral_meristem

Organism: Homo sapiens
Source: Enrichr library Jensen TISSUES
Set type: genes or proteins expressed in a tissue or cell type
Resource: http://tissues.jensenlab.org/

Genes (18):
FCRL2, RPL28, EXOC7, WDR7, MED28, TSPAN16, GNL3, NOP58, SEPTIN3, PRPF40A, NOP56, REXO1L1P, PAPSS1, ECI2, ZMYM2, EBNA1BP2, SECISBP2, PLAGL2
